SP100 (SP100 nuclear body protein)
Homo sapiens, ChEA3 tissue library, other lower GI

Content: genes co-expressed with the factor in samples of this tissue

Co-expressed genes (300):
AP000769.1, MX2, SMG1P4, GPR18, FAM228B, CIITA, KLRD1, PARP14, WDPCP, TOR1AIP2, NEDD4, RNF213, RPAP2, AKAP9, HELB, KDM5A, CFLAR, RDH16, HLA-DQA1, FAM241A, GVINP1, CFAP54, INTS6, RIGI, ZNFX1,
TMEM45A, POU5F2, SMG1P5, HNRNPA1P54, ADAMTSL3, SMG1P1, RP11-390P2.2, LYST, MARK2P8, FTO, MIPOL1, ZNF471, ATP9B, ZNF26, ABCA9, ITK, FSIP2, RP11-124L9.2, FAM204BP, ASTN2, GDAP2, BOD1L1, RAD17P2, OSBPL10, RP1-179N16.3,
GPR155, ASB3, SMG1P3, LRRTM2, CD84, ARAP2, ZDHHC4P1, BTLA, NOTCH2NLA, IFIT3, CXCR6, NOPCHAP1, CCDC125, FRK, RP11-177N22.2, RP11-117N2.2, CLIP1, SLFN12L, PARP8, MPV17L, THADA, RP11-430C7.2, ANKRD36C, KYNU, CYSLTR1,
VPS13C, PLCG2, KIAA1328, RP11-631M6.3, RLIMP1, PDHA1P1, SNX29P2, CRACR2A, KPNA5, BAZ2B, INSYN2A, ANKRD44, EYS, TTI2, RP11-322D14.1, CCDC122, SFT2D2, PTPRC, OXNAD1, ZPR1, DOCK10, WTIP, PARP15, KCNB1, TMEM212,
RP11-98J23.1, C16orf54, RP11-307A17.2, TEX9, ALPK1, MACF1, RP11-1023L17.2, MBD5, PCDHGA8, ASCC3, IKZF3, TUT7, ERVW-1, ARHGAP25, INPP5B, TMEM14EP, GAPDHP39, STK17B, WHAMMP3, ANKRD36, GVQW1, RP11-767N6.2, NCOA7, BDP1, ANKRD12,
COL10A1, CYB5R4, USP15, HERC4, RP11-225N10.3, LRRFIP2, SSTR2, REL, CCSER1, DOCK2, RP11-162A12.3, RP11-272L13.2, ARL17B, ZNF442, SHOC1, GBP4, MKRN5P, RP11-420A21.1, TBC1D8B, RP11-231N9.1, SHPRH, USF1P1, HTN1, BLOC1S6, CCDC90B,
SMAD2, IL16, MYCBP2, TFPI, PCNX2, DDX60L, RP11-705C15.2, GALK2, BIRC6, RP5-979D14.1, ZNF124, RNF138P1, ARHGAP15, DDX18P5, RP11-106E7.1, MTO1, EDDM3CP, F2RL3, ARID1B, DOCK8, GOLGA5P1, GAPDHP42, AC023271.1, SAR1B, TMEM182,
PLEKHA3, CFAP69, INTU, MEGF11, ARF1P2, MTRFR, UTRN, IFNK, UIMC1, ESYT3, ZNF483, RP11-775J23.2, WDFY4, SRD5A1, MYLK3, AP004289.1, PTTG3P, RP11-157K17.5, FCRLA, USP8, ADGRE2, CREBRF, RP1-261D10.1, NCKAP1L, SYNE2,
ADAM32, LCLAT1, RALGAPA1P1, HERC1, RGPD5, AL133244.1, NEGR1, AAK1, RP11-176H8.1, RP11-214J9.1, FBXL20, RP11-169L17.3, SYNE1, AP004290.1, AC092881.1, AL023806.1, RP11-445J14.1, B3GALNT1P1, NBEAL1, CARINH, NANOGP5, RP11-646I6.3, AC109344.1, SAMD9L, FYB1,
RP11-1264N5.1, CLEC17A, MX1, MAPK6P3, SRMP2, CLN5, DDX18P1, TNFSF10, CLEC7A, ABL2, PRDX2P3, RP11-182I10.2, RP11-455G16.1, RP11-793H13.12, VPS13B, CYB5R5, PRELID1P3, B2M, INO80C, RP11-10L12.2, ZNF557, VPS13D, ZNF407, SSH2, ABCA6,
DISC1, LHFPL5, ATXN3, SERPINA10, CCNB2P1, ANKRD36BP2, DNHD1, CCDC144BP, GPR82, SPATA6L, NCOR1, TATDN1P1, SFMBT2, RP5-1063M23.3, ZNF808, CYLD, CDC42EP3P1, SP140L, ZNF562, U51561.1, SMG1, RP11-506H20.2, RP11-271C24.3, NBPF19, SLC24A2,
RP11-272L13.4, CHD2, RP11-17E4.1, DDX60, RIMBP3C, TSPYL6, AC159540.14, AC002543.2, PRMT1P1, IGFL2, AC007256.5, ABCA1, KMT2C, SETP10, TATDN2P2, AC096921.2, EPC1, TESPA1, SZT2, TCL1A, ZNF891, NIPBL, SAMD9, RP11-182I10.1, CLEC2D
